HOP-62
Homo sapiens, Harmonizome dataset Sanger Dependency Map Cancer Cell Line Proteomics

cell line derived from Non-Small Cell Lung Carcinoma Tumour (Cell Model Passports, SIDM00133)

Link: https://cellmodelpassports.sanger.ac.uk/passports/SIDM00133
Set type: cell line
Association: gene-cell line associations by differential expression of genes across cell lines
Measurement: protein expression by mass spectrometry

Higher abundance (100):
RPL37A OPA3 YBX1 KLHL7 ACTN4 MMGT1 CDCP1 POFUT1 CAMSAP2 TMEM209 KRT20 RPL10A RPL27 HSD17B2 EPN3 ANKHD1 LUZP1 RPL8 GTF2E1 AMIGO2 HMGN2 EIF5 CDK18 VASP KPNA2
TXNRD1 VPS33B CASP6 XRN2 CDC42BPA YARS2 METTL1 MBP MAP2K6 POLR1E RPL32 SNRNP27 RPL35 ABHD6 PVR RPL6 TAMM41 COMMD9 TOMM40 GTF3C2 CLPTM1 RPL7A SEMA7A RPS26 PLOD2
ECI2 LOC105369747 MANF PLAUR AGO1 SACK1G CHMP6 TACC1 RPS13 TOMM6 ACSS3 EIF4G2 TFB1M OR7E7P RPL23A GBP6 ZNF185 NOC3L PCOLCE WDR54 SEC22B RPL30 RPL12 YES1 EEIG2
ATP2B1 ATF7 NOVA2 RPS7 FLNC ASPH PURA PRR11 JUN WDR33 VAPA CLIC4 ZNF281 HMGCR PDLIM7 RPS19P3 TUBB6 BAZ2A ACSL4 DST SUN5 PABPC1L MX1 PCIF1 RPL35A

Lower abundance (100):
PRDX5 GPR35 MICALL1 EIF4ENIF1 RNF20 RNF169 YWHAH INTS12 COL5A2 MAZ CTNNBL1 XPNPEP3 TYMP KIAA1217 FBLN1 BIRC6 KRT74 SLC30A7 CD2BP2 PKN1 CUTC L3MBTL3 WARS2 URB1 VPS28
TRIM27 DSN1 ZNF644 PECR INPPL1 ITGB4 ZEB2 IER3IP1 BRI3 FMN1 NCOA6 TRUB1 CXorf38 TRAJ9 KIN PCF11 PPP6R3 VMA21 MRPS24 CHD8 BUB1B PTPRS AP1S2 ATP2A3 PREPL
PDE6D IMPA2 TRIM24 RWDD1 TMED1 GHDC CAB39L CNTNAP1 PPCS TOR1B ATP6V0A1 WDR73 NAALAD2 URB2 MED22 DDX23 CELSR1 EFL1 FLI1 KIF2A ACTR1B NSMCE1 TRAPPC5 NFRKB CAMK2D
MID1 MACROD1 CORO7 TJAP1 SCRN3 ITSN2 HDDC2 GINS1 GCLC POLA1 PSPH RTCB ABCB7 ZFAND5 THUMPD1 ARMCX1 NIPBL BRMS1 MGMT ORC2 CIROZ SAMHD1 AAR2 TRIM28 TRMT2A
